microRNA set: PI4KA
Species: Homo sapiens
Database: miEAA, NPInter mature

microRNAs (36):
hsa-miR-106a-3p, hsa-miR-106b-3p, hsa-miR-1226-3p, hsa-miR-1228-3p, hsa-miR-130a-3p, hsa-miR-130b-3p, hsa-miR-148a-3p, hsa-miR-148b-3p, hsa-miR-152-3p, hsa-miR-153-3p, hsa-miR-1825, hsa-miR-1914-3p, hsa-miR-19a-3p, hsa-miR-19b-1-5p, hsa-miR-20b-3p, hsa-miR-219a-1-3p, hsa-miR-221-3p, hsa-miR-29a-3p, hsa-miR-29b-2-5p, hsa-miR-29c-3p, hsa-miR-301a-3p, hsa-miR-301b-3p, hsa-miR-3065-3p, hsa-miR-3138, hsa-miR-338-3p,
hsa-miR-342-3p, hsa-miR-362-3p, hsa-miR-4295, hsa-miR-454-3p, hsa-miR-4782-3p, hsa-miR-519d-3p, hsa-miR-526b-3p, hsa-miR-639, hsa-miR-6766-3p, hsa-miR-767-3p, hsa-miR-93-3p
